RBMX2
Homo sapiens, miEAA, NPInter mature

microRNAs (7):
- hsa-miR-129-2-3p
- hsa-miR-129-5p
- hsa-miR-130a-3p
- hsa-miR-219a-5p
- hsa-miR-23a-3p
- hsa-miR-23b-3p
- hsa-miR-23c
